# Ncor2 (nuclear receptor co-repressor 2) (part 1 of 5)

Organism: Mus musculus
Source: TFLink, small- and large-scale evidence

Targets (14650):
1110004F10Rik, 1500011B03Rik, 1600014C23Rik, 1700001O22Rik, 1700010I14Rik, 1700012A03Rik, 1700020L13Rik, 1700056E22Rik, 1700064H15Rik, 1700067P10Rik, 1700069L16Rik, 1700086D15Rik, 1700102P08Rik, 1700113H08Rik, 1810010H24Rik, 1810024B03Rik, 1810049J17Rik, 1810062G17Rik, 2010109A12Rik, 2010315B03Rik, 2200002D01Rik, 2210016L21Rik, 2310003L06Rik, 2310009B15Rik, 2310022A10Rik,
2310033P09Rik, 2310034G01Rik, 2310057M21Rik, 2310061I04Rik, 2410002F23Rik, 2510039O18Rik, 2610008E11Rik, 2610021A01Rik, 2610028H24Rik, 2610042L04Rik, 2700049A03Rik, 2810021J22Rik, 2810408A11Rik, 3110001I22Rik, 3110070M22Rik, 3110082J24Rik, 3300002I08Rik, 4833439L19Rik, 4921504E06Rik, 4921508M14Rik, 4930404H24Rik, 4930408O17Rik, 4930444P10Rik, 4930447C04Rik, 4930455H04Rik,
4930469K13Rik, 4930503B20Rik, 4930503L19Rik, 4930513O06Rik, 4930519G04Rik, 4930519P11Rik, 4930522L14Rik, 4930523C07Rik, 4930524J08Rik, 4930535I16Rik, 4930544D05Rik, 4930550C14Rik, 4930555F03Rik, 4930558K02Rik, 4930583I09Rik, 4931422A03Rik, 4931429L15Rik, 4933406P04Rik, 4933407L21Rik, 4933408J17Rik, 4933415A04Rik, 4933424G06Rik, 4933427D14Rik, 4933428G20Rik, 4933430I17Rik,
5530401A14Rik, 5730522E02Rik, 5730596B20Rik, 5930422O12Rik, 6030452D12Rik, 6030498E09Rik, 6330409D20Rik, 6430548M08Rik, 6430550D23Rik, 6820408C15Rik, 8030441M13Rik, 9030612E09Rik, 9130213A22Rik, 9130230L23Rik, 9330159F19Rik, 9430015G10Rik, 9430069I07Rik, 9430097D07Rik, 9530068E07Rik, A030005K14Rik, A130051J06Rik, A130057D12Rik, A1bg, A1cf, A230052G05Rik,
A230072I06Rik, A2m, A330017A19Rik, A3galt2, A430033K04Rik, A4galt, A530016L24Rik, A530084C06Rik, A630001G21Rik, A630076J17Rik, A730015C16Rik, A730049H05Rik, A730061H03Rik, A730071L15Rik, A830005F24Rik, A830031A19Rik, A930002H24Rik, A930003A15Rik, A930004D18Rik, A930033H14Rik, AA474408, Aaas, Aacs, Aadac, Aadacl2,
Aadacl2fm3, Aadat, Aagab, Aak1, Aamdc, Aamp, Aanat, Aar2, Aard, Aars1, Aars2, Aarsd1, Aasdh, Aasdhppt, Aass, Aatf, Aatk, AB124611, Abat, Abca1, Abca14, Abca16, Abca17, Abca2, Abca3,
Abca4, Abca5, Abca6, Abca7, Abca8a, Abca8b, Abca9, Abcb10, Abcb11, Abcb1a, Abcb1b, Abcb4, Abcb6, Abcb7, Abcb8, Abcb9, Abcc1, Abcc10, Abcc2, Abcc3, Abcc4, Abcc5, Abcc6, Abcc8, Abcd1,
Abcd2, Abcd3, Abcd4, Abce1, Abcf1, Abcf2, Abcf3, Abcg1, Abcg2, Abcg4, Abcg5, Abcg8, Abhd10, Abhd11, Abhd12, Abhd12b, Abhd13, Abhd14a, Abhd14b, Abhd15, Abhd16a, Abhd17a, Abhd17b, Abhd17c, Abhd18,
Abhd2, Abhd3, Abhd4, Abhd5, Abhd6, Abhd8, Abi1, Abi2, Abi3, Abi3bp, Abitram, Abl1, Abl2, Ablim1, Ablim2, Ablim3, Abr, Abracl, Abraxas1, Abraxas2, Abt1, Abtb1, Abtb2, Abtb3, Acaa1a,
Acaa1b, Acaa2, Acaca, Acacb, Acad10, Acad11, Acad12, Acad8, Acad9, Acadl, Acadm, Acadsb, Acadvl, Acan, Acap2, Acap3, Acat1, Acat2, Acat3, Acbd3, Acbd4, Acbd5, Acbd6, Acbd7, Accs,
Acd, Ace, Acer2, Acer3, Ache, Acin1, Ackr2, Ackr3, Ackr5, Acly, Acmsd, Aco1, Aco2, Acod1, Acot1, Acot10, Acot11, Acot12, Acot13, Acot2, Acot3, Acot4, Acot5, Acot6, Acot7,
Acot8, Acot9, Acox1, Acox2, Acox3, Acoxl, Acp1, Acp2, Acp5, Acp6, Acr, Acsbg1, Acsf2, Acsf3, Acsl1, Acsl3, Acsl4, Acsl6, Acsm1, Acsm3, Acsm5, Acss1, Acss2, Acss3, Actb,
Actg1, Actl11, Actl6a, Actl6b, Actl9, Actn1, Actn3, Actn4, Actr10, Actr1a, Actr1b, Actr2, Actr3, Actr3b, Actr5, Actr6, Actr8, Actrt3, Acvr1, Acvr1b, Acvr1c, Acvr2a, Acvr2b, Acy1, Acy3,
Acyp1, Acyp2, Adam10, Adam11, Adam12, Adam15, Adam17, Adam18, Adam19, Adam22, Adam23, Adam32, Adam33, Adam39, Adam5, Adam8, Adam9, Adamts1, Adamts10, Adamts14, Adamts15, Adamts17, Adamts18, Adamts2, Adamts20,
Adamts3, Adamts4, Adamts5, Adamts6, Adamts7, Adamts8, Adamts9, Adamtsl1, Adamtsl2, Adamtsl3, Adamtsl4, Adamtsl5, Adap1, Adap2, Adar, Adarb1, Adarb2, Adat1, Adat3, Adck1, Adck2, Adck5, Adcy1, Adcy10, Adcy2,
Adcy3, Adcy5, Adcy6, Adcy7, Adcy8, Adcy9, Adcyap1, Adcyap1r1, Add1, Add3, Adgb, Adgra1, Adgra2, Adgra3, Adgrb1, Adgrb2, Adgrb3, Adgre1, Adgre4, Adgre5, Adgrg1, Adgrg2, Adgrg3, Adgrg6, Adgrl1,
Adgrl2, Adgrl3, Adgrv1, Adh1, Adh4, Adh5, Adh7, Adhfe1, Adi1, Adipor1, Adipor2, Adk, Adm, Adnp, Adnp2, Ado, Adora1, Adora2b, Adpgk, Adprh, Adprhl1, Adprm, Adprs, Adra1a, Adra1b,
Adra1d, Adra2b, Adrb1, Adrb2, Adrb3, Adrm1, Adsl, Adss1, Adss2, Adtrp, Aebp2, Aen, Afap1, Afap1l2, Afdn, Aff1, Aff2, Aff4, Afg1l, Afg2a, Afg3l1, Afg3l2, Afm, Afmid, Afp,
Aftph, Aga, Agap1, Agap2, Agap3, Agbl3, Agbl4, Agbl5, Agfg1, Agfg2, Aggf1, Agk, Agl, Agmat, Agmo, Ago1, Ago2, Ago3, Ago4, Agpat1, Agpat2, Agpat3, Agpat4, Agpat5, Agps,
Agrn, Agrp, Agt, Agtpbp1, Agtr1a, Agtr1b, Agtrap, Agxt, Agxt2, Ahctf1, Ahcy, Ahcyl1, Ahcyl2, Ahdc1, Ahi1, Ahnak, Ahnak2, Ahsa1, Ahsa2, Ahsg, AI182371, AI854703, AI987944, Aicda, Aida,
Aif1l, Aifm1, Aifm2, Aifm3, Aig1, Aim2, Aimp1, Aimp2, Aip, Aipl1, Aire, Airim, Ajap1, Ajm1, Ajuba, Ak1, Ak2, Ak3, Ak4, Ak5, Ak6, Ak8, Ak9, Akain1, Akap1,
Akap10, Akap11, Akap12, Akap13, Akap17b, Akap3, Akap5, Akap6, Akap7, Akap8, Akap8l, Akap9, Akip1, Akirin1, Akirin2, Akna, Aknad1, Akr1a1, Akr1b1, Akr1b10, Akr1b7, Akr1b8, Akr1c12, Akr1c13, Akr1c14,
Akr1c18, Akr1c19, Akr1c20, Akr1c6, Akr1d1, Akr1e1, Akr7a5, Akt1, Akt1s1, Akt2, Akt3, Aktip, Alad, Alas1, Alb, Albfm1, Alcam, Aldh16a1, Aldh18a1, Aldh1a1, Aldh1a2, Aldh1a3, Aldh1a7, Aldh1b1, Aldh1l1,
Aldh1l2, Aldh2, Aldh3a2, Aldh3b1, Aldh3b3, Aldh4a1, Aldh5a1, Aldh6a1, Aldh7a1, Aldh8a1, Aldh9a1, Aldoa, Aldob, Aldoc, Alg1, Alg10, Alg11, Alg12, Alg13, Alg14, Alg2, Alg3, Alg5, Alg6, Alg8,
Alg9, Alk, Alkal1, Alkal2, Alkbh1, Alkbh2, Alkbh3, Alkbh4, Alkbh5, Alkbh6, Alkbh7, Alkbh8, Alms1, Alox12e, Aloxe3, Alpk1, Alpl, Als2, Als2cl, Alx1, Alyref, Alyref2, Amacr, Ambp, Ambra1,
Amd1, Amdhd1, Amdhd2, Amer1, Amer2, Amer3, Amfr, Amigo1, Amigo2, Amigo3, Ammecr1, Ammecr1l, Amn1, Amot, Amotl1, Amotl2, Ampd2, Ampd3, Amph, Amt, Amy1, Amz1, Amz2, Anapc1, Anapc10,
Anapc11, Anapc13, Anapc15, Anapc16, Anapc2, Anapc4, Anapc5, Anapc7, Ang, Angel1, Angel2, Angpt1, Angptl1, Angptl2, Angptl3, Angptl4, Ank, Ank1, Ank2, Ank3, Ankdd1b, Ankef1, Ankfy1, Ankhd1, Ankib1,
Ankle1, Ankle2, Ankmy1, Ankmy2, Ankra2, Ankrd10, Ankrd12, Ankrd13a, Ankrd13b, Ankrd13c, Ankrd13d, Ankrd16, Ankrd17, Ankrd2, Ankrd22, Ankrd23, Ankrd24, Ankrd26, Ankrd27, Ankrd28, Ankrd29, Ankrd33b, Ankrd34a, Ankrd34b, Ankrd35,
Ankrd37, Ankrd39, Ankrd40, Ankrd42, Ankrd44, Ankrd45, Ankrd46, Ankrd50, Ankrd52, Ankrd54, Ankrd55, Ankrd6, Ankrd60, Ankrd63, Ankrd9, Anks1, Anks1b, Anks3, Anks4b, Anks6, Ankub1, Ankzf1, Anln, Ano10, Ano2,
Ano3, Ano4, Ano5, Ano6, Ano8, Anp32a, Anp32b, Anp32e, Anpep, Antkmt, Antxr1, Antxr2, Anxa1, Anxa11, Anxa2, Anxa3, Anxa4, Anxa5, Anxa6, Aoah, Aopep, Aox1, Aox3, Aox4, Ap1ar,
Ap1b1, Ap1g1, Ap1g2, Ap1m1, Ap1s1, Ap1s2, Ap1s3, Ap2a1, Ap2a2, Ap2b1, Ap2m1, Ap2s1, Ap3b1, Ap3b2, Ap3d1, Ap3m1, Ap3m2, Ap3s1, Ap3s2, Ap4b1, Ap4e1, Ap4m1, Ap4s1, Ap5b1, Ap5m1,
Ap5s1, Ap5z1, Apaf1, Apba1, Apba2, Apba3, Apbb1, Apbb1ip, Apbb2, Apbb3, Apc, Apc2, Apcdd1, Apcs, Apeh, Apela, Apex1, Apex2, Aph1a, Aph1b, Aph1c, Api5, Apip, Aplf, Apln,
Aplnr, Aplp1, Aplp2, Apmap, Apoa1, Apoa2, Apoa4, Apoa5, Apob, Apobec1, Apobec3, Apobec4, Apobr, Apoc1, Apoc2, Apoc3, Apoc4, Apoe, Apoh, Apol7a, Apon, Apoo, Apool, App, Appbp2,
Appl1, Appl2, Aprt, Aptx, Aqp1, Aqp11, Aqp3, Aqp8, Aqp9, Aqr, Araf, Arap1, Arap2, Arap3, Arb2a, Arc, Arcn1, Areg, Arel1, Arf1, Arf2, Arf3, Arf4, Arf5, Arf6,
Arfgap1, Arfgap2, Arfgap3, Arfgef1, Arfgef2, Arfgef3, Arfip1, Arfip2, Arfrp1, Arg1, Arg2, Arglu1, Arhgap1, Arhgap10, Arhgap11a, Arhgap12, Arhgap15, Arhgap17, Arhgap18, Arhgap19, Arhgap20, Arhgap21, Arhgap22, Arhgap23, Arhgap24,
Arhgap25, Arhgap26, Arhgap27, Arhgap28, Arhgap29, Arhgap30, Arhgap31, Arhgap32, Arhgap33, Arhgap35, Arhgap39, Arhgap4, Arhgap40, Arhgap42, Arhgap44, Arhgap45, Arhgap5, Arhgap6, Arhgap8, Arhgap9, Arhgdia, Arhgdib, Arhgdig, Arhgef1, Arhgef10,
Arhgef10l, Arhgef11, Arhgef12, Arhgef16, Arhgef17, Arhgef18, Arhgef19, Arhgef2, Arhgef25, Arhgef26, Arhgef28, Arhgef37, Arhgef39, Arhgef4, Arhgef40, Arhgef5, Arhgef6, Arhgef7, Arhgef9, Arid1a, Arid1b, Arid2, Arid3a, Arid3b, Arid3c,
Arid4a, Arid4b, Arid5a, Arid5b, Arih1, Arih2, Ark2c, Ark2n, Arl1, Arl10, Arl11, Arl13b, Arl14ep, Arl15, Arl16, Arl2, Arl2bp, Arl3, Arl4a, Arl4c, Arl4d, Arl5a, Arl5b, Arl5c, Arl6,
Arl6ip1, Arl6ip4, Arl6ip5, Arl6ip6, Arl8a, Arl8b, Armc1, Armc10, Armc2, Armc3, Armc5, Armc6, Armc7, Armc8, Armc9, Armcx1, Armcx2, Armcx3, Armcx4, Armcx5, Armcx6, Armh1, Armh3, Armh4, Arnt,
Arnt2, Arpc1a, Arpc1b, Arpc2, Arpc3, Arpc4, Arpc5, Arpc5l, Arpin, Arpp19, Arpp21, Arrb1, Arrb2, Arrdc1, Arrdc2, Arrdc3, Arrdc4, Arsa, Arsb, Arsg, Arsi, Arsj, Arsk, Art3, Art4,
Arv1, Arvcf, Arx, As3mt, Asah1, Asap1, Asap2, Asap3, Asb1, Asb12, Asb13, Asb15, Asb3, Asb4, Asb6, Asb7, Asb8, Ascc1, Ascc2, Ascc3, Ascl1, Ascl4, Asf1a, Asf1b, Ash1l,
Ash2l, Asic1, Asic2, Asic3, Asic4, Asic5, Asl, Asns, Asnsd1, Aspdh, Asph, Asphd1, Asphd2, Aspm, Aspscr1, Asrgl1, Ass1, Aste1, Astl, Astn1, Astn2, Asxl1, Asxl2, Asxl3, Atad1,
Atad2, Atad2b, Atad3a, Atad5, Atat1, Atcay, Ate1, Atf1, Atf2, Atf3, Atf4, Atf5, Atf6, Atf6b, Atf7, Atf7ip, Atf7ip2, Atg10, Atg101, Atg12, Atg13, Atg14, Atg16l1, Atg16l2, Atg2a,
Atg2b, Atg3, Atg4a, Atg4a-ps, Atg4b, Atg4c, Atg4d, Atg5, Atg5lrt, Atg7, Atg9a, Atg9b, Atic, Atl1, Atl2, Atl3, Atm, Atmin, Atn1, Atoh1, Atoh7, Atoh8, Atosa, Atosb, Atox1,
Atp10a, Atp10b, Atp10d, Atp11a, Atp11b, Atp11c, Atp12a, Atp13a1, Atp13a2, Atp13a3, Atp13a4, Atp1a1, Atp1a2, Atp1a3, Atp1b1, Atp1b2, Atp1b3, Atp23, Atp2a2, Atp2b1, Atp2b2, Atp2b4, Atp2c1, Atp2c2, Atp5f1a,
Atp5f1b, Atp5f1c, Atp5f1d, Atp5f1e, Atp5if1, Atp5mc1, Atp5mc2, Atp5mc3, Atp5me, Atp5mf, Atp5mg, Atp5mj, Atp5mk, Atp5pb, Atp5pd, Atp5pf, Atp5po, Atp6ap1, Atp6ap1l, Atp6ap2, Atp6v0a1, Atp6v0a2, Atp6v0a4, Atp6v0b, Atp6v0c,
Atp6v0d1, Atp6v0d2, Atp6v0e, Atp6v0e2, Atp6v1a, Atp6v1b1, Atp6v1b2, Atp6v1c1, Atp6v1d, Atp6v1e1, Atp6v1e2, Atp6v1f, Atp6v1g1, Atp6v1g2, Atp6v1h, Atp7a, Atp7b, Atp8a1, Atp8a2, Atp8b1, Atp8b2, Atp8b3, Atp8b4, Atp8b5, Atp9a,
Atp9b, Atpaf1, Atpaf2, Atpsckmt, Atr, Atraid, Atrip, Atrn, Atrnl1, Atrx, Atxn1, Atxn10, Atxn1l, Atxn2, Atxn2l, Atxn3, Atxn7, Atxn7l1, Atxn7l2, Atxn7l3, Atxn7l3b, AU040320, AU041133, Auh, Aunip,
Aup1, Aurka, Aurkaip1, Aurkb, Auts2, Aven, Avl9, Avpi1, Avpr1b, AW146154, AW551984, AW554918, Axdnd1, Axin1, Axin2, Axl, AY074887, Azgp1, Azi2, Azin1, Azin2, B230104I21Rik, B230217C12Rik, B230307C23Rik, B2m,
B3galnt1, B3galnt2, B3galt1, B3galt2, B3galt4, B3galt5, B3galt6, B3gat1, B3gat2, B3gat3, B3glct, B3gnt2, B3gnt5, B3gnt7, B430218F22Rik, B430305J03Rik, B4galnt1, B4galnt2, B4galnt3, B4galnt4, B4galt1, B4galt2, B4galt3, B4galt4, B4galt5,
B4galt6, B4galt7, B4gat1, B630019K06Rik, B930094E09Rik, B9d1, B9d2, Baalc, Baat, Babam1, Babam2, Bacc1, Bace1, Bace2, Bach1, Bach2, Bad, Bag1, Bag2, Bag3, Bag4, Bag5, Bag6, Bahcc1, Bahd1,
Baiap2, Baiap2l1, Baiap2l2, Baiap3, Bak1, Bambi, Banf1, Bank1, Banp, Bap1, Bard1, Barhl1, Barhl2, Barx2, Basp1, Batf2, Batf3, Bax, Baz1a, Baz1b, Baz2a, Baz2b, BB014433, Bbc3, Bbip1,
Bbof1, Bbox1, Bbs1, Bbs10, Bbs12, Bbs2, Bbs4, Bbs5, Bbs7, Bbs9, Bbx, BC024139, BC024978, BC025920, BC029722, BC030500, BC034090, BC035044, BC049762, BC051142, BC106179, Bcan, Bcap29, Bcap31, Bcar1,
Bcar3, Bcas2, Bcas3, Bcat1, Bcat2, Bccip, Bcdin3d, Bche, Bckdha, Bckdhb, Bckdk, Bcl10, Bcl11a, Bcl11b, Bcl2, Bcl2a1c, Bcl2a1d, Bcl2l1, Bcl2l11, Bcl2l12, Bcl2l13, Bcl2l14, Bcl2l15, Bcl2l2, Bcl3,
Bcl6, Bcl6b, Bcl7a, Bcl7b, Bcl7c, Bcl9, Bcl9l, Bclaf1, Bclaf3, Bco1, Bco2, Bcor, Bcorl1, Bcr, Bcs1l, Bdh1, Bdh2, Bdkrb1, Bdnf, Bdp1, Bean1, Becn1, Begain, Bend3, Bend4,
Bend5, Bend6, Bend7, Best1, Bet1, Bet1l, Bex2, Bex3, Bfar, Bfsp1, Bfsp2, Bhlha15, Bhlhb9, Bhlhe22, Bhlhe40, Bhlhe41, Bhmt, Bhmt2, Bicc1, Bicd1, Bicd2, Bicdl1, Bicdl2, Bicral, Bid,
Bik, Bin1, Bin3, Birc2, Birc3, Birc5, Birc6, Bivm, Blcap, Blm, Blmh, Blnk, Bloc1s1, Bloc1s2, Bloc1s3, Bloc1s4, Bloc1s5, Bloc1s6, Bltp1, Bltp3a, Bltp3b, Blvra, Blvrb, Blzf1, Bmal1,
Bmerb1, Bmf, Bmi1, Bmp1, Bmp2, Bmp2k, Bmp6, Bmp7, Bmp8a, Bmp8b, Bmper, Bmpr1a, Bmpr1b, Bmpr2, Bms1, Bmyc, Bnc2, Bnip1, Bnip2, Bnip3, Bnip3l, Boc, Bod1, Bod1l, Bok,
Bola1, Bola2, Bola3, Boll, Bop1, Bora, Borcs5, Borcs6, Borcs7, Borcs8, Bpgm, Bphl, Bpi, Bpifa1, Bpifb5, Bpifc, Bpnt1, Bpnt2, Bptf, Braf, Brap, Brat1, Brca1, Brca2, Brcc3,
Brd1, Brd10, Brd2, Brd3, Brd4, Brd7, Brd8, Brd9, Brdt, Brf1, Brf2, Bri3, Bri3bp, Bricd5, Brinp1, Brinp2, Brinp3, Brip1, Brix1, Brk1, Brme1, Brms1, Brms1l, Brox, Brpf1,
Brpf3, Brsk1, Brsk2, Brwd1, Brwd3, Bscl2, Bsdc1, Bsg, Bsn, Bst2, Bsx, Btaf1, Btbd1, Btbd10, Btbd16, Btbd17, Btbd19, Btbd2, Btbd3, Btbd6, Btbd7, Btbd8, Btbd9, Btc, Btd,
Btf3, Btf3l4, Btg1, Btg2, Btg3, Btn2a2, Btnl10, Btnl9, Btrc, Bub1, Bub1b, Bub3, Bud13, Bud23, Bud31, Bysl, Bzw1, Bzw2, C130050O18Rik, C1d, C1galt1, C1galt1c1, C1qa, C1qb, C1qbp,
C1qc, C1ql1, C1ql2, C1ql3, C1ql4, C1qtnf1, C1qtnf12, C1qtnf4, C1qtnf5, C1qtnf6, C1qtnf7, C1ra, C1rb, C1rl, C1s1, C2, C2cd2, C2cd2l, C2cd3, C2cd4b, C2cd4c, C2cd5, C3, C3ar1, C4bp,
C5ar1, C5ar2, C6, C730034F03Rik, C87499, C8b, C8g, C9, Ca10, Ca11, Ca12, Ca13, Ca14, Ca2, Ca3, Ca5a, Ca7, Ca8, Ca9, Caap1, Cab39, Cab39l, Cabcoco1, Cabin1, Cables1,
Cables2, Cabp1, Cabp7, Cabyr, Cacfd1, Cachd1, Cacna1a, Cacna1b, Cacna1c, Cacna1d, Cacna1e, Cacna1g, Cacna1h, Cacna1i, Cacna1s, Cacna2d1, Cacna2d2, Cacna2d3, Cacna2d4, Cacnb1, Cacnb2, Cacnb3, Cacnb4, Cacng2, Cacng3,
Cacng4, Cacng6, Cacng7, Cacng8, Cactin, Cacul1, Cacybp, Cad, Cadm1, Cadm2, Cadm3, Cadm4, Cadps, Cadps2, Cage1, Calb1, Calb2, Calcoco1, Calcrl, Cald1, Calhm2, Calhm5, Calhm6, Calm1, Calm2,
Calm3, Calml4, Caln1, Calr, Calr3, Calu, Caly, Camk1, Camk1d, Camk1g, Camk2a, Camk2b, Camk2d, Camk2g, Camk2n1, Camk2n2, Camk4, Camkk1, Camkk2, Camkmt, Camkv, Caml, Camp, Camsap1, Camsap2,
Camsap3, Camta1, Camta2, Cand1, Cant1, Canx, Cap1, Cap2, Capn1, Capn10, Capn15, Capn2, Capn5, Capn7, Capns1, Caprin1, Caprin2, Caps2, Capza1, Capza2, Capzb, Card10, Card19, Card6, Carf,
Carhsp1, Carinh, Carm1, Carmil1, Carmil2, Carmil3, Carnmt1, Cars1, Cars2, Cartpt, Casc3, Casd1, Cask, Caskin1, Caskin2, Casp1, Casp2, Casp3, Casp4, Casp6, Casp7, Casp8, Casp8ap2, Casp9, Casq1,
Cass4, Cast, Castor1, Castor2, Casz1, Cat, Catip, Catsper2, Catsperd, Catspere2, Catsperg1, Cav1, Cav2, Cavin1, Cavin2, Cavin3, Cavin4, Cbarp, Cbfa2t2, Cbfa2t3, Cbfb, Cbl, Cblb, Cblc, Cbll1,
Cbln1, Cbln2, Cbln3, Cbr1, Cbr2, Cbr3, Cbr4, Cbs, Cbx1, Cbx2, Cbx4, Cbx5, Cbx6, Cbx7, Cbx8, Cby1, Cc2d1a, Cc2d1b, Cc2d2a, Ccar1, Ccar2, Ccbe1, Ccdc102a, Ccdc106, Ccdc107,
Ccdc110, Ccdc112, Ccdc116, Ccdc117, Ccdc12, Ccdc120, Ccdc122, Ccdc124, Ccdc126, Ccdc127, Ccdc13, Ccdc134, Ccdc136, Ccdc137, Ccdc138, Ccdc14, Ccdc141, Ccdc146, Ccdc148, Ccdc149, Ccdc15, Ccdc150, Ccdc157, Ccdc158, Ccdc159,
Ccdc160, Ccdc162, Ccdc163, Ccdc166, Ccdc167, Ccdc169, Ccdc17, Ccdc171, Ccdc174, Ccdc177, Ccdc18, Ccdc180, Ccdc181, Ccdc184, Ccdc186, Ccdc188, Ccdc190, Ccdc191, Ccdc192, Ccdc202, Ccdc22, Ccdc24, Ccdc25, Ccdc27, Ccdc28a,
Ccdc28b, Ccdc30, Ccdc32, Ccdc33, Ccdc34, Ccdc38, Ccdc39, Ccdc40, Ccdc43, Ccdc47, Ccdc50, Ccdc51, Ccdc54, Ccdc57, Ccdc59, Ccdc6, Ccdc60, Ccdc61, Ccdc62, Ccdc63, Ccdc66, Ccdc68, Ccdc69, Ccdc71, Ccdc71l,
Ccdc73, Ccdc74a, Ccdc77, Ccdc78, Ccdc8, Ccdc80, Ccdc81, Ccdc82, Ccdc83, Ccdc85a, Ccdc85b, Ccdc85c, Ccdc86, Ccdc87, Ccdc88a, Ccdc88b, Ccdc88c, Ccdc89, Ccdc9, Ccdc90b, Ccdc91, Ccdc92, Ccdc92b, Ccdc93, Ccdc97,
Ccdc9b, Cchcr1, Ccin, Cck, Cckar, Cckbr, Ccl11, Ccl12, Ccl17, Ccl2, Ccl24, Ccl25, Ccl27a, Ccl3, Ccl4, Ccl6, Ccl7, Ccl9, Ccm2, Ccn1, Ccn2, Ccn3, Ccn4, Ccna1, Ccna2,
Ccnb1, Ccnb2, Ccnc, Ccnd1, Ccnd2, Ccnd3, Ccndbp1, Ccne1, Ccne2, Ccnf, Ccng1, Ccng2, Ccnh, Ccni, Ccnj, Ccnjl, Ccnk, Ccnl1, Ccnl2, Ccno, Ccnq, Ccnt1, Ccnt2, Ccny, Ccnyl1,
Ccp110, Ccpg1, Ccr1, Ccr10, Ccr5, Ccrl2, Ccs, Ccsap, Ccser1, Ccser2, Cct2, Cct3, Cct4, Cct5, Cct6b, Cct7, Cct8, Ccz1, Cd109, Cd14, Cd151, Cd160, Cd164, Cd164l2, Cd180,
Cd1d1, Cd200, Cd200l1, Cd200r4, Cd22, Cd244a, Cd248, Cd24a, Cd27, Cd274, Cd276, Cd28, Cd2ap, Cd2bp2, Cd300a, Cd300c, Cd300e, Cd300lb, Cd300ld, Cd300ld3, Cd300lf, Cd302, Cd320, Cd33, Cd36,
Cd37, Cd38, Cd40, Cd44, Cd46, Cd47, Cd48, Cd5, Cd53, Cd55, Cd59a, Cd59b, Cd63, Cd68, Cd69, Cd72, Cd74, Cd81, Cd82, Cd83, Cd84, Cd86, Cd9, Cd93, Cd99l2,
Cda, Cdadc1, Cdan1, Cdc123, Cdc14a, Cdc14b, Cdc16, Cdc20, Cdc20b, Cdc23, Cdc25a, Cdc25b, Cdc25c, Cdc26, Cdc27, Cdc34, Cdc37, Cdc37l1, Cdc40, Cdc42, Cdc42bpa, Cdc42bpb, Cdc42bpg, Cdc42ep1, Cdc42ep2,
Cdc42ep3, Cdc42ep4, Cdc42se1, Cdc42se2, Cdc45, Cdc50a, Cdc50b, Cdc5l, Cdc6, Cdc7, Cdc73, Cdca2, Cdca3, Cdca4, Cdca5, Cdca7, Cdca7l, Cdca8, Cdcp1, Cdh10, Cdh11, Cdh12, Cdh13, Cdh18, Cdh2,
Cdh20, Cdh22, Cdh23, Cdh24, Cdh4, Cdh5, Cdh6, Cdh7, Cdh8, Cdh9, Cdhr18, Cdhr2, Cdhr3, Cdhr5, Cdin1, Cdip1, Cdipt, Cdiptos, Cdk1, Cdk10, Cdk11b, Cdk12, Cdk13, Cdk14, Cdk16,
Cdk17, Cdk18, Cdk19, Cdk2, Cdk20, Cdk2ap1, Cdk2ap2, Cdk4, Cdk5, Cdk5r1, Cdk5r2, Cdk5rap1, Cdk5rap2, Cdk5rap3, Cdk6, Cdk7, Cdk8, Cdk9, Cdkal1, Cdkl1, Cdkl2, Cdkl3, Cdkl4, Cdkl5, Cdkn1a,
Cdkn1b, Cdkn2a, Cdkn2aip, Cdkn2b, Cdkn2c, Cdkn2d, Cdkn3, Cdnf, Cdo1, Cdon, Cdpf1, Cdr2, Cdr2l, Cds1, Cds2, Cdt1, Cdv3, Cdyl, Cdyl2, Ceacam1, Ceacam20, Cebpa, Cebpb, Cebpd, Cebpg,
Cebpz, Cebpzos, Cecr2, Celf1, Celf2, Celf3, Celf4, Celf5, Celf6, Celsr1, Celsr2, Celsr3, Cemip, Cemip2, Cenatac, Cend1, Cenpa, Cenpb, Cenpc1, Cenpe, Cenpf, Cenph, Cenpi, Cenpk, Cenpl,
Cenpm, Cenpn, Cenpo, Cenpp, Cenpq, Cenps, Cenpt, Cenpu, Cenpv, Cenpw, Cenpx, Cep104, Cep112, Cep120, Cep126, Cep128, Cep131, Cep135, Cep152, Cep162, Cep164, Cep170, Cep170b, Cep19, Cep192,
Cep20, Cep250, Cep290, Cep295, Cep295nl, Cep350, Cep41, Cep43, Cep44, Cep55, Cep57, Cep57l1, Cep63, Cep68, Cep70, Cep76, Cep78, Cep83, Cep85, Cep85l, Cep89, Cep95, Cep97, Cept1, Cercam,
Cerk, Cerkl, Cers1, Cers2, Cers4, Cers5, Cers6, Cert1, Ces1a, Ces1b, Ces1c, Ces1d, Ces1e, Ces1f, Ces1g, Ces2a, Ces2b, Ces2c, Ces2e, Ces2h, Ces3a, Ces3b, Ces4a, Cetn2, Cetn3,
Cetn4, Cfap100, Cfap119, Cfap126, Cfap144, Cfap157, Cfap184, Cfap20, Cfap206, Cfap20dc, Cfap210, Cfap221, Cfap251, Cfap263, Cfap298, Cfap299, Cfap300, Cfap36, Cfap410, Cfap44, Cfap45, Cfap46, Cfap47, Cfap52, Cfap53,
Cfap54, Cfap57, Cfap58, Cfap61, Cfap65, Cfap69, Cfap70, Cfap74, Cfap77, Cfap91, Cfap97, Cfap97d1, Cfap97d2, Cfb, Cfdp1, Cfh, Cfhr1, Cfhr2, Cfhr4, Cfi, Cfl1, Cfl2, Cflar, Cfp, Cftr,
Cgas, Cggbp1, Cgn, Cgnl1, Cgref1, Cgrrf1, Ch25h, Chac1, Chac2, Chadl, Chaf1a, Chaf1b, Champ1, Chchd1, Chchd10, Chchd2, Chchd2l2, Chchd3, Chchd4, Chchd5, Chchd6, Chchd7, Chd1, Chd1l, Chd2,
Chd3, Chd4, Chd5, Chd6, Chd7, Chd8, Chd9, Chdh, Chek1, Chek2, Cherp, Chfr, Chga, Chi3l1, Chic1, Chic2, Chid1, Chil5, Chka, Chkb, Chl1, Chm, Chmp1a, Chmp1b2, Chmp2a,
Chmp2b, Chmp3, Chmp4b, Chmp5, Chmp6, Chmp7, Chn1, Chn2, Chodl, Chordc1, Chp1, Chp2, Chpf, Chpf2, Chpt1, Chrac1, Chrd, Chrdl2, Chrm1, Chrm2, Chrm3, Chrna10, Chrna2, Chrna4, Chrna5,
Chrna7, Chrnb1, Chrnb2, Chrne, Chst1, Chst10, Chst11, Chst12, Chst13, Chst14, Chst15, Chst2, Chst3, Chst8, Chst9, Chsy1, Chsy3, Chtf18, Chtf8, Chtop, Chuk, Churc1, Ciao1, Ciao2a, Ciao2b,
Ciao3, Ciapin1, Ciart, Cib1, Cib2, Cib3, Cib4, Cibar1, Cibar2, Cic, Cidea, Cideb, Cidec, Ciita, Cilk1, Cimap1c, Cimap2, Cimap3, Cimip2a, Cimip2b, Cimip2c, Cimip3, Cimip5, Cinp, Cip2a,
Cipc, Cirbp, Cirsr, Cisd1, Cisd2, Cisd3, Cish, Cit, Cited1, Cited2, Cited4, Ciz1, Ckap2, Ckap2l, Ckap4, Ckap5, Ckb, Cklf, Ckmt1, Cks1b, Cks2, Clasp1, Clasp2, Clasrp, Clba1,
Clca3a2, Clcc1, Clcf1, Clcn2, Clcn3, Clcn4, Clcn5, Clcn6, Clcn7, Cldn1, Cldn10, Cldn12, Cldn14, Cldn17, Cldn19, Cldn2, Cldn22, Cldn23, Cldn3, Cldn34c1, Cldn7, Cldnd1, Clec12a, Clec16a, Clec1b,
Clec2d, Clec2h, Clec2l, Clec3b, Clec4a1, Clec4a2, Clec4a3, Clec4a4, Clec4b1, Clec4d, Clec4e, Clec4g, Clec4n, Clec5a, Clec7a, Clgn, Clhc1, Clic1, Clic3, Clic4, Clint1, Clip1, Clip2, Clip3, Clk1,
Clk2, Clk3, Clk4, Clmn, Clmp, Cln3, Cln5, Cln6, Cln8, Clns1a, Clock, Clp1, Clpb, Clpp, Clptm1, Clptm1l, Clpx, Clrn1, Clspn, Clstn1, Clstn2, Clstn3, Clta, Cltb, Cltc,
Clu, Cluh, Clvs1, Clvs2, Clxn, Clybl, Cmah, Cmas, Cmbl, Cmc1, Cmc2, Cmc4, Cmip, Cmklr1, Cmklr2, Cmpk1, Cmpk2, Cmss1, Cmtm3, Cmtm4, Cmtm5, Cmtm6, Cmtm7, Cmtm8, Cmtr1,
Cmtr2, Cmya5, Cnbd2, Cnbp, Cndp2, Cnep1r1, Cnga1, Cnga3, Cngb1, Cnih1, Cnih2, Cnih3, Cnih4, Cnksr1, Cnksr2, Cnksr3, Cnmd, Cnn2, Cnn3, Cnnm1, Cnnm2, Cnnm3, Cnnm4, Cnot1, Cnot10,
Cnot11, Cnot12, Cnot2, Cnot3, Cnot4, Cnot6, Cnot6l, Cnot7, Cnot8, Cnot9, Cnp, Cnppd1, Cnpy1, Cnpy2, Cnpy3, Cnpy4, Cnr1, Cnr2, Cnrip1, Cnst, Cntd1, Cntfr, Cntln, Cntn1, Cntn2,
Cntn3, Cntn4, Cntn5, Cntn6, Cntnap1, Cntnap2, Cntnap4, Cntnap5a, Cntnap5c, Cntrl, Cntrob, Coa3, Coa4, Coa5, Coa6, Coa7, Coa8, Coasy, Cobl, Cobll1, Coch, Cog1, Cog2, Cog3, Cog4,
Cog5, Cog6, Cog7, Cog8, Coil, Col10a1, Col11a1, Col11a2, Col12a1, Col13a1, Col15a1, Col16a1, Col17a1, Col18a1, Col19a1, Col1a1, Col1a2, Col23a1, Col24a1, Col25a1, Col26a1, Col27a1, Col2a1, Col4a1, Col4a2,
Col4a3, Col4a4, Col5a1, Col5a2, Col7a1, Col8a1, Col9a1, Col9a3, Colec10, Colec12, Colgalt1, Colgalt2, Commd1, Commd10, Commd1b, Commd2, Commd3, Commd4, Commd5, Commd6, Commd7, Commd8, Commd9, Comt, Comtd1,
Cop1, Copa, Copb1, Copb2, Cope, Copg1, Copg2, Coprs, Cops2, Cops3, Cops4, Cops5, Cops6, Cops7a, Cops7b, Cops8, Cops9, Copz1, Copz2, Coq10a, Coq10b, Coq2, Coq3, Coq4, Coq5,
Coq6, Coq7, Coq8a, Coq8b, Coq9, Corin, Coro1a, Coro1b, Coro1c, Coro2a, Coro2b, Coro6, Coro7, Cort, Cotl1, Cox10, Cox11, Cox14, Cox15, Cox16, Cox17, Cox18, Cox19, Cox20, Cox4i1,
Cox5a, Cox5b, Cox5b-ps, Cox6a1, Cox6b1, Cox6c, Cox7a1, Cox7a2, Cox7a2l, Cox7b, Cox7c, Cox8a, Coxfa4, Coxfa4l3, Cp, Cpa1, Cpa2, Cpa6, Cpap, Cpb2, Cpd, Cpe, Cpeb1, Cpeb2, Cpeb3,
Cpeb4, Cped1, Cplane1, Cplane2, Cplx1, Cplx2, Cplx3, Cpm, Cpn1, Cpn2, Cpne1, Cpne2, Cpne3, Cpne4, Cpne5, Cpne6, Cpne7, Cpne8, Cpox, Cpped1, Cpq, Cps1, Cpsf1, Cpsf2, Cpsf3,
Cpsf4, Cpsf4l, Cpsf6, Cpsf7, Cpt1a, Cpt1b, Cpt1c, Cpt2, Cptp, Cpvl, Cr1l, Cr2, Crabp2, Cracd, Cracdl, Cracr2a, Cracr2b, Cradd, Cramp1, Crat, Crb1, Crb3, Crbn, Crcp, Creb1,
Creb3, Creb3l1, Creb3l2, Creb3l3, Creb5, Crebl2, Crebrf, Crebzf, Creg1, Creg2, Creld1, Creld2, Crem, Crhr1, Crhr2, Crim1, Crip1, Crip2, Cript, Cripto, Crisp2, Crk, Crkl, Crlf1, Crlf2,
Crlf3, Crls1, Crmp1, Crnkl1, Crocc, Crot, Crp, Crppa, Crtac1, Crtam, Crtap, Crtc1, Crtc2, Crtc3, Cry1, Cry2, Cryba2, Crybb1, Crybb2, Crybb3, Crybg1, Crybg2, Crygn, Cryl1, Cryz
